regulation of cellular response to vascular endothelial growth factor stimulus
Homo sapiens, Harmonizome dataset GO Biological Process Annotations

Any process that modulates the frequency, rate or extent of cellular response to vascular endothelial growth factor stimulus. (Gene Ontology, GO_1902547)

Link: http://amigo.geneontology.org/amigo/term/GO:1902547
Set type: biological process
Association: gene-biological process associations from curated gene annotations
Measurement: association by literature curation

Genes (9):
ADAMTS12, ADAMTS3, ADGRA2, CCBE1, CD63, DAB2IP, HRG, MYO1C, XDH
